Organism: Homo sapiens
Source: Enrichr library Azimuth Cell Types 2021
Set type: marker genes of a cell type
Resource: https://azimuth.hubmapconsortium.org/

Genes (10):
- CARNS1 (carnosine synthase 1)
- COL18A1 (collagen type XVIII alpha 1 chain)
- COL4A5 (collagen type IV alpha 5 chain)
- ENPP6 (ectonucleotide pyrophosphatase/phosphodiesterase 6)
- MOG (myelin oligodendrocyte glycoprotein)
- OPALIN (oligodendrocytic myelin paranodal and inner loop protein)
- RASGRF1 (Ras protein specific guanine nucleotide releasing factor 1)
- RBFOX1 (RNA binding fox-1 homolog 1)
- S100B (S100 calcium binding protein B)
- USH1C (USH1 protein network component harmonin)

Gene set: OPALIN+ ENPP6+ Layer 3-6 Oligodendrocyte CL0000128
